hsa-miR-508-3p
Homo sapiens, Enrichr library TargetScan microRNA 2017

Set type: predicted targets of a microRNA
Resource: http://www.targetscan.org/

Genes (1660):
A1CF, A2ML1, AADACL3, ABCA13, ABCA5, ABCB10, ABCC1, ABCD2, ABCD3, ABCG2, ABHD13, ABHD2, ABI3BP, ABL2, ABLIM3, ABO, ACAD10, ACADSB, ACAP2, ACKR2, ACOT13, ACOX1, ACOXL, ACVR2A, ADAM22,
ADAM28, ADAM9, ADAMTS1, ADAMTS6, ADAMTS9, ADCYAP1, ADGRE2, ADGRL1, ADIPOQ, ADNP, ADORA3, ADRB1, AEN, AFAP1L1, AFF1, AFF3, AFG2A, AGFG1, AGFG2, AGGF1, AGO2, AGPAT3, AGPAT5, AHR, AHSA2P,
AIPL1, AKAP13, AKAP19, AKAP6, AKR1C2, AKT2, ALG10, ALG10B, ALPK1, ALPK3, AMDHD1, AMELY, AMPD3, ANAPC16, ANAPC2, ANGPTL3, ANKH, ANKRD52, ANKS1B, ANKS6, ANP32A, ANTXR1, ANXA10, ANXA7, AP3M1,
APAF1, APOBEC2, APOL6, APOLD1, APPL1, APRG1, APTX, AQP7, ARHGAP26, ARHGAP29, ARHGAP40, ARHGDIB, ARHGEF12, ARHGEF38, ARIH1, ARK2C, ARL11, ARL4A, ARL4C, ARL6IP6, ARMC8, ARPP19, ARRDC3, ARRDC5, ARSB,
ARSF, ASAP2, ASB15, ASH1L, ASPRV1, ATF7, ATF7IP2, ATG10, ATG4A, ATG5, ATL2, ATOSA, ATP10D, ATP13A3, ATP1A2, ATP23, ATP2A2, ATP6V1A, ATP6V1C2, ATP9A, ATPAF2, ATRNL1, ATXN1, AZI2, B3GALNT1,
B3GALT2, B4GALT4, B4GALT5, BBS1, BBX, BCDIN3D, BCL11A, BCL2, BCL2L15, BCLAF3, BDNF, BEND3, BET1, BICRAL, BLOC1S5, BLTP3A, BLTP3B, BMI1, BMP6, BMS1, BNC2, BNIP5, BORCS7, BRMS1L, BRWD1,
BSN, BTBD1, BTBD7, BTBD9, BTG2, BTN2A2, BTRC, C10orf90, C11orf87, C14orf180, C17orf78, C1orf141, C1orf185, C1orf21, C20orf203, C2CD4A, C6orf120, C6orf58, C8A, C8orf33, C9, C9orf72, CA3, CACNA1C, CACNA1E,
CACNB2, CACNB3, CACNG8, CADM2, CALCRL, CAMKV, CAPN2, CAPN7, CAPRIN1, CASP2, CASP3, CBS, CC2D1A, CCDC112, CCDC122, CCDC170, CCDC28A, CCDC9B, CCK, CCL1, CCL22, CCNA2, CCNC, CCNG2, CCNYL1,
CCPG1, CCSAP, CCSER2, CCT8L2, CD109, CD164, CD177, CD1C, CD200, CD2AP, CDC14B, CDC42SE1, CDCA7, CDCP1, CDH1, CDH12, CDH19, CDH6, CDK13, CDS1, CDYL, CEACAM7, CECR2, CELF2, CENPA,
CENPF, CENPN, CENPP, CEP170, CEP19, CEP43, CEP55, CEP63, CEP85L, CERK, CERS6, CERT1, CFAP44, CFAP97, CFL2, CGA, CGGBP1, CGNL1, CHAD, CHD5, CHIC1, CHL1, CHM, CHML, CHMP3,
CHMP7, CHRNA3, CHST3, CILK1, CIMIP6, CISD1, CLASP1, CLASP2, CLCC1, CLCN5, CLDN12, CLEC12B, CLEC2A, CLEC6A, CLIC2, CLIC5, CLIP1, CLLU1, CLSPN, CLSTN3, CLYBL, CMTR1, CNN3, CNPY1, CNTN1,
CNTN4, CNTNAP2, COA4, COG5, COL11A1, COL15A1, COL4A3, COL5A2, COL9A1, COMMD10, COMMD3-BMI1, CORO1C, COX18, CPEB3, CPM, CPNE2, CPNE3, CREB3L3, CREG1, CREM, CRISP3, CRLF3, CROT, CRTC1, CSNK1G1,
CSRNP3, CTCF, CTDSPL2, CTSE, CTTNBP2NL, CUL3, CUX1, CWF19L1, CXCL11, CXCL12, CYB561, CYCS, CYLD, CYP19A1, CYP2C18, CYP3A7, CYRIA, CYTH3, CYYR1, DARS2, DAZAP1, DBR1, DCAF1, DCAF10, DCAF13,
DCAF16, DCAF17, DCAF4L1, DCAF8L1, DCBLD2, DCC, DCDC1, DCLK1, DCP1A, DCP2, DCTN5, DCUN1D4, DCUN1D5, DDHD1, DDX3X, DDX4, DDX46, DECR2, DEFB132, DENND1B, DENR, DERL1, DESI2, DFFB, DGKB,
DGKE, DHDDS, DHRS7B, DHX8, DIAPH3, DIO2, DIS3, DISC1, DLC1, DLG2, DLGAP2, DLST, DLX6, DMGDH, DMXL1, DNAAF6, DNAH12, DNAH5, DNAI4, DNAJB1, DNAJC19, DNAJC6, DNAL1, DNMBP, DOK6,
DPH6, DPY19L2, DPY19L4, DRC8, DRP2, DSEL, DSTYK, DTHD1, DTWD1, DUSP16, DUSP19, DYNLT3, DZIP3, EDA, EDARADD, EDIL3, EFCAB14, EFCC1, EFNA2, EFNA5, EFR3A, EGF, EGFLAM, EGR3, EHHADH,
EIF3J, EIF4E3, EIF5A2, EIF5AL1, ELF2, ELF5, ELK4, ELL2, ELMOD2, ELOVL7, EMB, EML5, ENAH, ENDOD1, ENPEP, ENPP1, ENPP6, ENTPD1, ENY2, EPB41L1, EPB41L5, EPB42, EPHA10, EPHA3, EPM2AIP1,
EPPIN, EPS15, ERBB4, ERC1, ERC2, ERCC4, ERF, ERG, ERICH3, ERLIN1, ERMAP, ERO1B, ERP44, ESM1, ESYT2, ETFA, ETNK1, EVI2A, EXOC4, EXOC5, EYA1, EYA2, EYA3, F2RL2, F8,
FAABTP, FAF2, FAIM2, FAM114A1, FAM120B, FAM120C, FAM135A, FAM161A, FAM199X, FAM20B, FAM3A, FASLG, FASTKD2, FAT3, FAXC, FBN1, FBXL2, FBXL5, FBXO30, FBXO32, FBXO40, FBXO41, FBXO8, FBXW2, FBXW7,
FCGR2B, FCHSD2, FCRL3, FECH, FERMT2, FERRY3, FFAR4, FGD4, FGD6, FGF12, FGF7, FHDC1, FHIP1B, FHIP2A, FKBP4, FKBP5, FLNC, FLOT2, FLRT1, FLRT2, FLRT3, FLT1, FMNL2, FNBP4, FNIP2,
FOSB, FOXC1, FOXJ3, FOXP3, FPR3, FRG2C, FRK, FRMD4A, FRMD6, FRS2, FUCA1, FUNDC2, FURIN, FUT4, FUT9, FXN, FYTTD1, FZD4, FZD5, G6PC1, GAB1, GAB2, GAB3, GABBR1, GABPAP1,
GABRE, GALM, GALNT11, GARIN2, GASK1A, GATA2, GATAD2B, GATM, GBA2, GBP5, GBP6, GCM2, GDPD1, GEN1, GFPT2, GFRAL, GGT6, GHSR, GIMAP1, GIMAP6, GIT2, GJA1, GJA9, GJC1, GLCE,
GLDN, GLIPR1, GLIS3, GLUD1, GLUD2, GLYAT, GLYATL1, GMDS, GMNC, GNE, GNG12, GNL1, GNL3L, GNPNAT1, GNRHR, GOLGA6L10, GOLGA6L9, GOLM1, GOLM2, GPC6, GPD1L, GPER1, GPI, GPR155, GPR173,
GPR179, GPR26, GPR65, GPR88, GREB1, GREM2, GRIA2, GRIK3, GRIN2A, GRIP2, GRM1, GRM8, GRPEL2, GRPR, GSE1, GSK3B, GSTA1, GSTA2, GSTM3, GTF2A2, GTF2E2, GTPBP10, GUCY1A1, GXYLT1, HACD3,
HARS2, HAS3, HBP1, HBS1L, HDLBP, HEATR4, HEATR5A, HEBP2, HEPACAM, HES5, HEXB, HEXIM1, HGF, HID1, HIF1AN, HIF3A, HIVEP2, HLA-DPB1, HLA-DRA, HLF, HMGA2, HMGN1, HNRNPC, HOMER1, HOOK2,
HOXA1, HOXD1, HPCAL4, HPS3, HPSE2, HS2ST1, HS3ST1, HS3ST5, HS6ST2, HS6ST3, HSH2D, HSPA12A, HSPB7, HTATIP2, HTR2A, HTR2C, HUNK, HUS1, HYCC2, HYDIN, IER2, IER3IP1, IFNE, IFNLR1, IFT57,
IFT70A, IKZF2, IL12B, IL17RA, IL17RD, IL36B, IL36RN, ILDR2, IMPACT, IMPG2, INPP4A, INPP5J, INSC, IPMK, IPO8, IPO9, IQSEC1, IRAK3, IREB2, IRF4, IRX2, ISL1, ITFG2, ITGA2, ITGA4,
ITGB8, IYD, JADE1, JMY, KANK2, KAT6A, KBTBD11, KBTBD8, KCNA1, KCNA4, KCNA6, KCNH8, KCNJ10, KCNMA1, KCNMB2, KCNN3, KCNQ3, KCTD10, KCTD15, KCTD3, KDELR3, KDM2A, KHNYN, KIAA0040, KIAA0825,
KIAA1143, KIAA1549, KIAA1671, KIF14, KLB, KLF12, KLF16, KLF17, KLF4, KLHDC1, KLHL20, KLHL29, KLHL42, KLHL5, KLHL7, KNSTRN, KNTC1, KRAS, KRR1, KRT7, KRTAP3-3, KRTAP4-5, KSR2, KYAT3, LAIR1,
LAMP5, LAMTOR3, LANCL1, LASP1, LCLAT1, LCMT2, LCORL, LDHAL6A, LEF1, LGALS8, LGALS9C, LGALSL, LHFPL2, LHFPL3, LHX8, LILRB3, LIMS1, LIN54, LIN7C, LMBR1, LMO3, LMOD2, LNX2, LOX, LPGAT1,
LPP, LPXN, LRATD1, LRCH1, LRIT1, LRP12, LRPAP1, LRRC10, LRRC15, LRRC2, LRRC4C, LRRC58, LRRC69, LRRTM2, LRTM3, LRTOMT, LSAMP, LUC7L2, LURAP1L, LUZP6, LYLDT1, LYPLA1, LYRM2, LYRM7, MACIR,
MAF, MAGI2, MAGT1, MAMDC2, MAP10, MAP3K13, MAP3K9, MAP6D1, MAP7D3, MAPK1IP1L, MAPT, MARCHF1, MARK4, MARS1, MASP1, MATN2, MBD1, MBD2, MBD6, MBNL1, MBNL3, MBOAT2, MBP, MBTPS2, MCF2L2,
MCM4, MCM8, MCTS1, MDM4, MECOM, MEF2D, MEGF8, MEIS1, MEOX2, MET, METAP2, MFAP3L, MFAP5, MFNG, MIA, MICAL3, MIER1, MIER3, MIMS1, MINDY2, MINPP1, MIPOL1, MITF, MLKL, MMAA,
MMAB, MMEL1, MMP7, MMS22L, MOAP1, MOB1A, MOB3B, MOB4, MORN4, MPEG1, MPHOSPH9, MPP7, MPPED2, MR1, MRPL19, MRPL35, MRPL42, MRPS21, MRTFA, MS4A2, MS4A6A, MSL3, MSN, MSTN, MT1G,
MTERF1, MTF1, MTMR2, MTMR3, MTMR6, MTPN, MTRF1, MTRNR2L1, MTRNR2L10, MTUS2, MTX3, MXD1, MYCBP2, MYCL, MYCT1, MYEF2, MYLK3, MYLK4, MYO10, MYO1B, MYO1E, MYO5A, MYORG, MZT1, N4BP2L1,
N4BP2L2, NAA11, NAA15, NAB1, NABP1, NANOS1, NAP1L5, NAPG, NAV1, NCALD, NCAN, NCMAP, NCOA1, NDN, NDRG4, NDST1, NDUFAF6, NECAP2, NEDD4, NEK1, NEK10, NETO1, NEURL1B, NEUROD2, NFIA,
NFIB, NFKB1, NFX1, NHLRC2, NID2, NIPSNAP2, NIT1, NKAPD1, NKX2-4, NLGN3, NLK, NME9, NMNAT2, NOL10, NONO, NPAP1, NPAS2, NPAS3, NPAT, NPHS1, NPTXR, NR1D2, NR1H2, NR1I2, NR2C2,
NR2F1, NR2F2, NR3C1, NR4A3, NR5A1, NR5A2, NRBP1, NRIP1, NSD2, NSD3, NSL1, NSUN7, NT5C2, NT5DC1, NTN1, NTRK2, NUAK1, NUCKS1, NUDT16, NUFIP1, NUFIP2, NUMB, NUP50, NUS1, NUTM2D,
NUTM2G, NWD1, NXT2, NYAP2, OCRL, ODAM, OPHN1, OR12D3, ORC4, OS9, OSGIN2, OSTM1, OTP, OTUD3, OTX2, OXNAD1, OXTR, P2RY13, P2RY14, P2RY4, PABPC4L, PAG1, PAPPA2, PARD3, PARD3B,
PARP16, PATE4, PATJ, PAX2, PBOV1, PCDH11X, PCDH15, PCDH7, PCGF5, PCMT1, PCOLCE2, PCYOX1L, PDCD6IP, PDE10A, PDE11A, PDE4C, PDE4D, PDE7B, PDGFD, PDGFRA, PDIK1L, PDK3, PDLIM2, PDP2, PDZD2,
PEDS1-UBE2V1, PEX13, PFDN4, PFKFB3, PFN2, PGAM1, PGAM4, PGCKA1, PGGT1B, PGM2L1, PGM3, PHACTR1, PHACTR2, PHACTR4, PHF12, PHF14, PHF19, PHF20L1, PHF8, PHLPP1, PHTF2, PHYHIP, PHYHIPL, PI15, PI4K2A,
PI4KA, PIBF1, PID1, PIEZO1, PIGR, PIK3C2G, PIK3R1, PIK3R5, PIKFYVE, PIPOX, PITPNM2, PKD2, PKIG, PLA2G3, PLA2G4C, PLAC4, PLCXD3, PLEKHB2, PLEKHG4B, PLEKHG7, PLIN1, PLXDC1, PLXNA4, PLXNB2, PLXNC1,
PNPO, PNPT1, PNRC1, POLR1B, POLR1F, POLR1G, POLR3G, POU2F3, POU6F1, PPARA, PPARGC1B, PPAT, PPDPFL, PPIL1, PPM1A, PPM1D, PPP1R15B, PPP1R9A, PPP2CA, PPP2R2C, PPP4R3B, PPP6C, PRAMEF11, PRAMEF15, PRAMEF4,
PRAMEF5, PRAMEF9, PRDM1, PRDM16, PRELP, PREPL, PRG4, PRH1, PRKAA2, PRKCA, PRKCI, PRKG2, PRKN, PRKX, PRLR, PROCR, PROM1, PRPH2, PRR11, PRR23A, PRR27, PRRC2C, PRSS12, PRSS16, PRSS23,
PRSS53, PRSS56, PSG1, PSG5, PTGER3, PTGER4, PTGES, PTGR2, PTGR3, PTGS1, PTGS2, PTPN20, PTPN7, PTPN9, PTPRK, PTPRN2, PUM1, PUM2, PURA, PURB, PURG, PUS10, PUS7L, PXMP4, QRFPR,
RAB12, RAB22A, RAB2B, RAB30, RAB35, RAB3B, RAB3GAP2, RAB3IP, RAB9B, RAD23B, RAD52, RALGAPB, RALGPS1, RANBP9, RAP1GDS1, RAP2A, RAPGEF5, RAPH1, RARRES1, RARS1, RASL10A, RASSF3, RASSF8, RAVER2, RBBP4,
RBBP9, RBFOX1, RBFOX2, RBM12, RBM14, RBM18, RBM24, RBM27, RBMS1, RBMS2, RBMS3, RBPMS, RC3H1, RCAN2, RCBTB1, RDH10, RECK, RECQL, REEP1, REEP5, REG4, RELA, RELL1, REPS2, REST,
RFX1, RFX7, RGS13, RGS17, RGS5, RHAG, RHBDD1, RHOQ, RIC8B, RIMBP2, RIMS1, RIMS2, RIMS3, RIT1, RMND1, RNASEH2C, RNF103, RNF103-CHMP3, RNF150, RNF166, RNF170, RNF183, RNF207, RNF8, RNFT2,
RNMT, ROBO1, ROCK1, RORA, RORB, RP1L1, RPAP2, RPL31, RPRD2, RPS6KA6, RPS6KL1, RRAGD, RRM2B, RRP7A, RSBN1, RSU1, RTL4, RTL9, RTN4IP1, RUNX1, RYBP, S100PBP, S1PR3, SALL4, SAMD12,
SAMD4A, SAMD8, SAP130, SATB1, SATB2, SCAI, SCARB2, SCG3, SCIMP, SCN1A, SCN2A, SCN8A, SCN9A, SDC3, SDK1, SDR16C5, SEC16A, SEC23A, SEC24A, SEC61A1, SEC62, SEC63, SELP, SEMA3D, SEMA4A,
SEMA4D, SEMA4G, SEMA5B, SENP6, SEPHS2, SEPTIN6, SEPTIN7, SERBP1, SERP2, SERTM1, SESTD1, SETD7, SF3B3, SFMBT2, SGK1, SGMS2, SH2B3, SH3BGRL2, SH3D19, SH3TC2, SHISA7, SHISAL1, SHMT1, SIM1, SIPA1L1,
SIX1, SIX3, SKA2, SKIDA1, SLAIN2, SLAMF7, SLBP, SLC10A7, SLC12A8, SLC13A3, SLC1A2, SLC1A4, SLC22A3, SLC22A9, SLC25A43, SLC25A46, SLC26A7, SLC27A6, SLC2A11, SLC2A12, SLC2A13, SLC2A2, SLC31A1, SLC35A5, SLC35B3,
SLC35D1, SLC35E1, SLC36A1, SLC36A3, SLC38A1, SLC38A4, SLC39A9, SLC3A1, SLC40A1, SLC41A1, SLC44A1, SLC45A3, SLC46A3, SLC4A10, SLC4A4, SLC4A8, SLC5A3, SLC60A2, SLC6A14, SLC6A4, SLCO3A1, SLCO4C1, SLFN11, SLFN13, SLK,
SLU7, SMAD4, SMAD9, SMC4, SMC6, SMCHD1, SMCR8, SMG1, SMIM15, SMIM19, SMPD3, SNRPA, SNTB2, SNX13, SNX16, SNX19, SNX9, SOCS3, SORCS1, SORD, SOS2, SOX5, SOX6, SP100, SP3,
SP4, SPAG1, SPARC, SPATA6, SPATS2L, SPEF2, SPIN1, SPIN3, SPON1, SPRED2, SPRY3, SPTAN1, SPTBN1, SPTY2D1, SPZ1, SREK1, SRGAP3, SRPK2, SRPRA, SRRM4, SRSF1, SRSF2, SSH1, SSPN, SSUH2,
SSX2IP, ST8SIA2, STAC, STARD13, STARD7, STAT1, STEAP2, STEAP3, STK16, STK38L, STK39, STRBP, STRIP1, STUM, STX7, STXBP1, STXBP5, STXBP5L, SUB1, SUDS3, SULT1C4, SULT1E1, SV2B, SYF2, SYK,
SYNCRIP, SYNE1, SYNE2, SYNJ1, SYNPO2, SYT10, SYT14, SYT5, TAB1, TAB3, TACC1, TANGO6, TAS2R13, TATDN3, TBC1D1, TBC1D15, TBC1D25, TBCA, TBXT, TC2N, TCAF1, TCF12, TCF21, TCHH, TCHHL1,
TENM2, TENT4B, TENT5A, TEP1, TET3, TFAP2B, TFB1M, TGFBR2, TGFBR3, TGOLN2, THAP6, THRB, THSD4, THUMPD2, TIAL1, TIGD5, TIGD6, TLCD3A, TLCD4-RWDD3, TLK1, TLR4, TLR7, TM4SF18, TM9SF3, TMBIM4,
TMED5, TMEM120B, TMEM123, TMEM132B, TMEM132E-DT, TMEM135, TMEM14EP, TMEM167A, TMEM236, TMEM237, TMEM245, TMEM266, TMEM43, TMEM47, TMEM98, TMPRSS4, TMTC1, TMX4, TNFRSF9, TNFSF14, TNNI1, TNPO1, TNPO3, TOB2, TOMM6,
TOR1AIP2, TP53, TP53INP1, TP63, TPCN1, TPCN2, TPH2, TPM1, TPX2, TRAF6, TRAK1, TRDMT1, TRHDE, TRIM13, TRIM2, TRIM6, TRIM63, TRIM65, TRIM9, TRIQK, TRMT9B, TRPM1, TRPM7, TRPS1, TSC1,
TSC22D2, TSHR, TSHZ2, TSPAN2, TTBK1, TTBK2, TTC3, TTC33, TTC39A, TTC9, TTF2, TTLL2, TTPAL, TWIST1, TXLNB, UBA3, UBASH3B, UBE2G1, UBE2H, UBE2K, UBE2QL1, UBE2R2, UBE2V1, UBN2, UBP1,
UBQLNL, UBR1, UBR5, UNC5D, UNC93A, UPB1, UPRT, UQCR11, USP12, USP13, USP14, USP25, USP37, USP42, USP46, USP6NL, UTP15, VAMP4, VAPA, VCF1, VCF2, VCP, VCPIP1, VHL, VLDLR,
VPS13C, VPS45, VSIR, VSTM4, WASHC2C, WDFY2, WDHD1, WDR17, WDR20, WDR35, WDR36, WEE1, WFDC13, WNK3, WWC1, WWP2, XIAP, XKRY, XKRYP7, XPO4, XPR1, XRCC2, XRRA1, YPEL1, YPEL2,
YWHAH, ZBTB18, ZBTB20, ZBTB24, ZBTB33, ZBTB43, ZBTB44, ZBTB6, ZBTB8A, ZC3H11D, ZC3H12A, ZC3H13, ZC3H4, ZC3H6, ZC3HAV1, ZCCHC14, ZCCHC9, ZDHHC21, ZDHHC3, ZEB1, ZEB2, ZFAND5, ZFP14, ZFP91, ZHX1,
ZKSCAN8, ZMAT3, ZNF138, ZNF14, ZNF148, ZNF155, ZNF169, ZNF230, ZNF25, ZNF257, ZNF268, ZNF277, ZNF37A, ZNF397, ZNF398, ZNF468, ZNF470, ZNF480, ZNF501, ZNF519, ZNF527, ZNF529, ZNF532, ZNF543, ZNF555,
ZNF558, ZNF561, ZNF585A, ZNF589, ZNF607, ZNF609, ZNF621, ZNF660, ZNF662, ZNF664, ZNF680, ZNF697, ZNF701, ZNF704, ZNF705A, ZNF705D, ZNF706, ZNF713, ZNF714, ZNF75D, ZNF776, ZNF780A, ZNF782, ZNF783, ZNF793,
ZNF829, ZNF831, ZNF850, ZNF862, ZNRF1, ZP1, ZSCAN29, ZSCAN30, ZXDC, ZYG11B
